Organism: Homo sapiens
Source: Enrichr library Rummagene transcription factors
Set type: gene sets mined from supplementary tables of open-access papers
Resource: https://rummagene.com/

Genes (133):
TCF7, KRTAP5-5, OR2T5, MYBL1, PLP1, CHN2, TTC33, OGFR, DNM1, KBTBD8, SYPL2, PIP, RASA4, CD79B, GPSM1, FOXB2, HS2ST1, KCNH5, KRTAP5-7, TRIQK, SMIM14, KRTAP5-10, ARHGAP33, HYAL1, OR2T29,
RAVER1, MON1B, LBX1, S100A16, MYRFL, LTB4R2, MYOD1, SLC14A2, CD24, ETHE1, HHEX, HHIP, E2F5, RPL39L, MME, PLAT, SPNS3, SCIN, NEIL1, RASA4B, TAF1B, WDR37, DEF8, MAML1, HMX1,
FOLR2, SDR9C7, EHD3, UNCX, CACNB4, AICDA, RNF144B, ATOSA, DCN, CLEC2D, TSACC, MAPK15, ST14, GPC5, GPR150, CELSR1, PLEKHM1, CADPS, DIABLO, POR, PPDPF, AFF3, OR13A1, UTS2R, MAP4,
FAM13B, OR7C1, BRWD1, CKB, LTB, IGLL1, CHRNA10, BIN1, ATP2A1, PYCARD, FOXB1, PEG3, LPP, SLC6A16, EIF5, KLF2, OR2T4, TNFSF18, ONECUT2, FOLR3, ABCB5, NAALADL2, POMGNT2, PPL, MTUS2,
SPAG16, GPR18, IGLL5, PIK3IP1, ASAH2, ZP1, KIFC1, SLC5A11, LOXL2, TPD52, NUGGC, WDR97, ANO7, MGRN1, OR7C2, DUSP15, VPS9D1, TMEM278, AGT, TUBB3, GPR146, CCDC149, EPB41L1, NKX2-5, ANK1,
GALR3, ARHGEF37, CALY, DAAM1, KRTAP5-2, FHOD3, TENM4, PLAA

Gene set: PMC6275272-FEB4-8-1977-s006.docx-1-Supplementary Table S2 Upregulated Genes Under MYC Knockdown In AMU-ML2 Cells 1 MYC
Study: PMC6275272
